# response to toxic substance

Organism: Gallus gallus
Source: Gene Ontology annotations
Aspect: biological process
Evidence codes: IBA biological aspect of ancestor; IEA electronic annotation; TAS traceable author statement

Any process that results in a change in state or activity of a cell or an organism (in terms of movement, secretion, enzyme production, gene expression, etc.) as a result of a toxic stimulus.

Genes annotated directly (3):
- BLMH (bleomycin hydrolase): involved in, IBA
- PON1 (paraoxonase 1): involved in, IBA
- EXFABP (extracellular fatty acid-binding protein): involved in, TAS PMID:12891703

Genes annotated directly: involved in, IEA (10):
- A0A8V0YTN5
- AHR1A (aryl hydrocarbon receptor 1 alpha)
- AQP10 (aquaporin 10)
- BCL2 (BCL2 apoptosis regulator)
- SCFD1 (sec1 family domain containing 1)
- SLC23A1 (solute carrier family 23 member 1)
- SLC30A4 (solute carrier family 30 member 4)
- SLC6A4 (solute carrier family 6 member 4)
- SLC7A11 (solute carrier family 7 member 11)
- TTPA (alpha tocopherol transfer protein)

Further genes annotated to more specific terms (98):
- LPO (lactoperoxidase)
- OPRD1 (opioid receptor delta 1)
- PRXL2A (peroxiredoxin like 2A)
- PRDX4 (peroxiredoxin 4)
- OSCP1 (organic solute carrier partner 1)
- SELENOT (selenoprotein T)
- CP (ceruloplasmin)
- SLC30A1 (solute carrier family 30 member 1)
- RALBP1 (ralA binding protein 1)
- CYGB (cytoglobin)
- CCS (copper chaperone for superoxide dismutase)
- TP53INP1 (tumor protein p53 inducible nuclear protein 1)
- ALDH2 (aldehyde dehydrogenase 2 family member)
- PCMTD2 (protein-L-isoaspartate (D-aspartate) O-methyltransferase domain containing 2)
- MGST1 (microsomal glutathione S-transferase 1)
- HAGH (hydroxyacylglutathione hydrolase)
- GPX7 (glutathione peroxidase 7)
- PTGS2 (prostaglandin-endoperoxide synthase 2)
- ADK (adenosine kinase)
- PARK2 (parkin RBR E3 ubiquitin protein ligase)
- PRDX3 (peroxiredoxin 3)
- RDH11 (retinol dehydrogenase 11 (all-trans/9-cis/11-cis))
- GPX1 (glutathione peroxidase 1)
- TXNRD2 (thioredoxin reductase 2)
- SESN2 (sestrin 2)
- LANCL1 (LanC like 1)
- GPX4 (glutathione peroxidase 4)
- EPX (eosinophil peroxidase)
- GSTA3 (glutathione S-transferase alpha 3)
- FABP1 (fatty acid binding protein 1)
- NXN (nucleoredoxin)
- GBE (globin E)
- PTGS1 (prostaglandin-endoperoxide synthase 1 (prostaglandin G/H synthase and cyclooxygenase))
- ATP7B (ATPase copper transporting beta)
- ABCB6 (ATP binding cassette subfamily B member 6)
- TXNRD3 (thioredoxin reductase 3)
- RAB7L1 (RAB7, member RAS oncogene family-like 1)
- DUOX1 (dual oxidase 1)
- CYP1A2 (cytochrome P450, family 1, subfamily A, polypeptide 2)
- TST (thiosulfate sulfurtransferase)
- SLC11A1 (solute carrier family 11 member 1)
- TAS2R40 (taste 2 receptor member 40)
- NOS3 (nitric oxide synthase 3)
- PARK7 (Parkinsonism associated deglycase)
- SLC30A10 (solute carrier family 30 member 10)
- SOD2 (superoxide dismutase 2, mitochondrial)
- CLIC2 (chloride intracellular channel 2)
- SRXN1 (sulfiredoxin 1)
- SLC29A4 (solute carrier family 29 member 4)
- ABCB1LA (ATP-binding cassette, sub-family B (MDR/TAP), member 1-like A)
- MGST3 (microsomal glutathione S-transferase 3)
- SUCLG1 (succinate-CoA ligase alpha subunit)
- AKR7A2 (aldo-keto reductase family 7, member A2 (aflatoxin aldehyde reductase))
- TRPA1 (transient receptor potential cation channel subfamily A member 1)
- A0A8V0XPS2
- MB (myoglobin)
- SOD3 (superoxide dismutase 3, extracellular)
- TPO (thyroid peroxidase)
- SOD1 (superoxide dismutase 1, soluble)
- PNKD (paroxysmal nonkinesigenic dyskinesia)
- NQO1 (NAD(P)H quinone dehydrogenase 1)
- SLC47A1 (solute carrier family 47 member 1)
- ALDH1A1 (aldehyde dehydrogenase 1 family member A1)
- ESD (esterase D)
- PGP (phosphoglycolate phosphatase)
- LOC107050492 (glutathione S-transferase 2-like)
- GPX2 (glutathione peroxidase 2)
- PDDC1 (Parkinson disease 7 domain containing 1)
- GPX3 (glutathione peroxidase 3)
- GSR (glutathione-disulfide reductase)
- AIFM2 (apoptosis inducing factor, mitochondria associated 2)
- SLC22A18 (solute carrier family 22 member 18)
- GSTK1 (glutathione S-transferase kappa 1)
- GSTO2 (glutathione S-transferase omega 2)
- GPX8 (glutathione peroxidase 8 (putative))
- CAT (catalase)
- UBIAD1 (UbiA prenyltransferase domain containing 1)
- MT4 (metallothionein 4)
- AADAC (arylacetamide deacetylase)
- HAGHL (hydroxyacylglutathione hydrolase like)
- RAB40B (RAB40B, member RAS oncogene family)
- SESN1 (sestrin 1)
- HEPH (hephaestin)
- SLC47A2 (solute carrier family 47 member 2)
- PRDX6 (peroxiredoxin 6)
- LTC4S (leukotriene C4 synthase)
- MGST2 (microsomal glutathione S-transferase 2)
- MT3 (metallothionein 3)
- PXDN (peroxidasin)
- ADAL (adenosine deaminase like)
- CERS1 (ceramide synthase 1)
- APOA4 (apolipoprotein A4)
- AKR1A1 (aldo-keto reductase family 1 member A1)
- MTARC1 (mitochondrial amidoxime reducing component 1)
- SLC39A8 (solute carrier family 39 member 8)
- AQP8 (aquaporin 8)
- PRDX1 (peroxiredoxin 1)
- TXNRD1 (thioredoxin reductase 1)

Identifier: GO:0009636
Parent terms: is a response to chemical
Child terms with annotated genes: response to mycotoxin (2); cellular response to toxic substance (86); detoxification (93)
